Organism: Homo sapiens
Source: miRecords validated targets

Validated targets (5):
- CDNK1B: PMID 21552422
- DNMT1 (DNA methyltransferase 1): PMID 20146264
- DNMT3B (DNA methyltransferase 3 beta): PMID 18367714
- NR1I2 (nuclear receptor subfamily 1 group I member 2): PMID 18268015
- RPS6KA5 (ribosomal protein S6 kinase A5): PMID 20406806

microRNA: hsa-miR-148a
